Organism: Homo sapiens
Source: Human Phenotype Ontology gene annotations

Genes with this phenotype in their diseases (1):
- USP9X (ubiquitin specific peptidase 9 X-linked): X-linked female restricted facial dysmorphism-short stature-choanal atresia-intellectual disability (ORPHA:480880, occasional)

Phenotype: 5-minute APGAR score of 5
Identifier: HP:0030925
Parent terms: is a Low 5-minute APGAR score
